500 genes up-regulated by SARS-CoV-2 in human lung cells from GSE147507
Homo sapiens, Enrichr library COVID-19 Related Gene Sets 2021

Study: GSE147507
Set type: gene sets from coronavirus studies: infection signatures, host interactors and screen hits
Resource: https://maayanlab.cloud/covid19/

Genes (489):
HSPA1A, GBP5, IFITM3, TNS4, LILRB2, NBN, IFIT1, FHL3, CACNA1A, CHI3L1, PSTPIP2, STX11, CEACAM1, CTSE, FDCSP, ANP32A, CD37, ATP6V0C, GCA, RIGI, TMT1B, HLA-DRB5, HCST, BASP1, UBE2L6,
JAK3, VSIG10L, CDHR5, VSIG1, CISD2, LYN, VNN3P, SNX10, ZNF385A, WNT7B, CTSS, DNAAF1, MAP3K13, DNAH7, MIER1, EIF2AK2, ALDH3A1, RGL4, ALOX5AP, TNFSF8, SERPINB9, CD53, NTNG2, GBP4, VASP,
FFAR2, KCNH7, RHOH, FCGR3A, GBP3, CHIT1, POPDC3, AQP9, POU2AF1, SPRR2E, CCL2, FGR, FKBP1A, RP2, TREML4, IFI30, LY86, PGLYRP1, ZBP1, GLRX, C5AR1, CTSC, PDGFRL, OASL, TNIP3,
MXD1, IGSF6, SERPINA1, CD48, IL1R2, REPS2, SP140, IFITM1, APOL6, GAPT, IL18RAP, CCL3, LAMP3, IRF2, CLEC4D, HBA2, STAT1, TMEM154, IL2RG, HBB, IGF2BP3, YWHAZ, TDRD7, B2M, BCL2A1,
PLEK, ACSL1, TPSB2, SERF2, CSTB, XAF1, HNRNPC, CORIN, USB1, GCH1, CD55, CASP1, SIAH2, DYNLT1, PLBD1, S100A9, RAB11B, BRCA2, CTF1, CXCL17, RSAD2, ARHGAP9, CFB, IQGAP1, FLOT1,
GNLY, PLP2, PILRA, DBNDD1, CLEC7A, IFITM2, SFTPB, ARRB2, SERPINE2, PSENEN, HP, ARL5B, ALPK1, CERS6, FCGR1A, SFTPA2, BLOC1S1, HSH2D, MDH1B, GPR84, CEACAM6, LILRA5, HBA1, RBM11, CCL8,
GNG2, TMEM52B, CASP5, KLHDC7B, OAS1, NAPA, TNFSF10, CXCL11, PPDPF, ENPP6, MMP25, UCP2, HCK, CST7, LTF, IFIH1, APBB1IP, ZC3H12A, PTPRC, SP140L, KHSRP, HERC5, RAC2, LGALS9, TPP1,
C3AR1, RNF19B, SIGLEC14, APOBEC3A, RABGAP1L, DHRS9, HESX1, XRN1, IFIT5, IFI44, PSEN1, TRIM21, YPEL3, CXCL16, HCAR2, IDO1, HSPB6, CLDN2, ARHGDIB, HS3ST3A1, CXCL10, IL1A, AGMO, PRSS16, PATL1,
GPR65, HAMP, ANXA2R, SIRPB1, AIM2, IL1B, TRIM5, TPM4, SAMSN1, SELL, MROH8, MCTS1, RNF149, G6PD, NCF4, SIX1, PFN1, CLEC4E, GMFG, PROK2, SAMD9L, STAT2, GK, FCN1, S100A12,
ZMYND12, CCL4, TNFSF13B, C1QC, MS4A7, TENM1, NCOA7, C1S, CDR1, ACTB, FAR2, DOK3, F8A1, SP110, PNRC1, HPR, NCF2, NMI, TREM1, PDE4B, HLA-DPA1, MMP8, RTP4, AMDHD1, FGL2,
CHI3L2, SAMD9, MSMO1, KCNE1, RTN3, LRRK2, EIF1B, GTF2B, IFI6, CFLAR, LILRA1, NEXN, CYSTM1, FCGR2A, CYTIP, VKORC1L1, RGS18, SMAP2, SLC9B2, CCL11, TLR1, BCL3, PLAC8, CFL1, LBP,
S100A11, TMEM71, TRIM38, SNTN, PTMS, HCAR3, CDH2, BCL2L14, CD38, MARCKS, MPV17, DCUN1D3, FREM2, SFT2D1, LCP1, CRYAB, CSF3R, RAB8A, CSF2RB, TFEC, GPR141, GABRP, PML, PIM2, SRGN,
LILRB3, ATP7B, CARD16, MNS1, CCL18, TAOK3, TLR4, PAK1, BPI, CKLF, DDX60L, TOP2A, MAP2K6, FCAR, GBP1, CYP24A1, WAS, HERC6, GATA1, CLC, TNF, CCR1, USP15, EPSTI1, IFIT2,
TNFAIP6, FCGR3B, MX1, STAT4, SFTPA1, SLC39A8, CDA, MYL12A, ZC3HAV1, POLR2K, TRIM22, SPTLC2, CBX4, SIGLEC5, SLC26A8, OLR1, FCER1G, RNASE2, KLK10, IFIT3, PDZD11, PHF11, MCTP2, PI4K2B, NFKBID,
NAMPT, NME1, ABCC2, PCGF5, RNF213, SERP1, SULT1B1, MX2, HELLS, FAM8A1, LY96, SOD2, CYP7B1, CLEC12A, RAB8B, CD69, P2RY13, SF3B4, STAP1, CHRAC1, FPR1, PIGR, NOP10, SIGLEC7, P2RY14,
GPSM3, FTH1, CASP4, SAT1, RPH3A, PTK2B, F5, S100A8, OAS3, COL4A1, CAMP, TET2, HPGDS, LITAF, HCLS1, PSMA4, DMBT1, JUND, TP73, CCL7, CNTN1, ASCL2, TYROBP, IRF9, ALPL,
TLE4, ANKRD22, SF3A2, CD74, CPLX2, CR1, RBP4, WIPF1, DAPP1, IL1RN, STK24, CD4, IVNS1ABP, TOR1B, DDX60, TRPA1, GPX2, CSTA, GNG5, SAA1, CCDC71L, LPAR6, BCL11A, NME8, GCNT3,
CEACAM3, GABARAP, OLIG1, DAZAP2, IFI44L, LCP2, KCNJ2, PADI2, SLAMF7, ADRA2A, ZDHHC19, SEZ6L2, TFAP2A, TNFSF14, C1QB, GLDN, SPI1, BCL6, STRN4, LST1, GSK3A, LCN2, MGAM, VNN2, CCL19,
LMO2, FAM216B, CD164, LY6E, KPNB1, HLA-B, PELI1, SH3BGRL3, CLEC4A, PIK3AP1, STEAP4, SYN1, SCGB1A1, OAS2, CA1, ISG15, PSME3, HLA-C, CA12, MYADM, S100P, IRF7, CAPZA1, BIN2, CYBB,
MNDA, CMC2, YWHAE, LMNB1, TIMM23, EVI2B, PARP9, COL9A2, CLEC1A, MILR1, CHMP5, LILRA6, HLA-A, CYP19A1
